Inhbb
Mus musculus, miEAA, miRTarBase mature

microRNAs (3):
mmu-miR-503-5p mmu-miR-19b-3p mmu-miR-301b-3p
